Organism: Sus scrofa
Source: Gene Ontology annotations
Aspect: biological process
Evidence codes: IBA biological aspect of ancestor; IEA electronic annotation

Genes annotated directly (2):
- PARP12 (poly(ADP-ribose) polymerase family member 12): involved in, IBA; IEA
- TIPARP (TCDD inducible poly(ADP-ribose) polymerase): involved in, IBA

Genes annotated directly: involved in, IEA (8):
- TNKS2 (tankyrase 2)
- PARP8 (poly(ADP-ribose) polymerase family member 8)
- PKM (pyruvate kinase M1/2)
- PARP3 (poly(ADP-ribose) polymerase family member 3)
- PARP1 (poly(ADP-ribose) polymerase 1)
- TNKS (tankyrase)
- PARP2 (poly(ADP-ribose) polymerase 2)
- PARP16 (poly(ADP-ribose) polymerase family member 16)

GO term: protein auto-ADP-ribosylation
The ADP-ribosylation by a protein of one or more of its own amino acid residues, or residues on an identical protein.
Identifier: GO:0070213
Synonyms: protein amino acid auto-ADP-ribosylation
Parent terms: is a post-translational protein modification
